Organism: Xenopus laevis
Source: Gene Ontology annotations
Aspect: molecular function
Evidence codes: IEA electronic annotation

Genes annotated directly: enables, IEA (18):
- tesk2.L (testis associated actin remodelling kinase 2 L homeolog)
- dyrk2.L
- tnk2.S
- dyrk1a.L (dual specificity tyrosine-(Y)-phosphorylation regulated kinase 1A L homeolog)
- dyrk3.L (dual specificity tyrosine-(Y)-phosphorylation regulated kinase 3 L homeolog)
- dyrk1a.2.L (dual-specificity tyrosine-(Y)-phosphorylation regulated kinase 1A, gene 2 L homeolog)
- clk1.L (CDC like kinase 1 L homeolog)
- dyrk3.S (dual specificity tyrosine-(Y)-phosphorylation regulated kinase 3 S homeolog)
- clk3.S (CDC like kinase 3 S homeolog)
- dyrk1a.S (dual specificity tyrosine-(Y)-phosphorylation regulated kinase 1A S homeolog)
- tnk2.L
- ttk.S (TTK protein kinase S homeolog)
- dstyk.S
- clk2.L (CDC like kinase 2 L homeolog)
- dyrk2.S
- tesk2.S (testis associated actin remodelling kinase 2 S homeolog)
- clk3.L (CDC like kinase 3 L homeolog)
- clk2.S (CDC like kinase 2 S homeolog)

Further genes annotated to more specific terms (7):
- map2k1.L (mitogen-activated protein kinase kinase 1 L homeolog)
- map2k1.S (mitogen-activated protein kinase kinase 1 S homeolog)
- map2k4.L (mitogen-activated protein kinase kinase 4 L homeolog)
- map2k5.L (mitogen-activated protein kinase kinase 5 L homeolog)
- map2k6.L (mitogen-activated protein kinase kinase 6 L homeolog)
- map2k7.L (mitogen-activated protein kinase kinase 7 L homeolog)
- map2k7.S (mitogen-activated protein kinase kinase 7 S homeolog)

GO term: protein serine/threonine/tyrosine kinase activity
Catalysis of the reactions: ATP + a protein serine = ADP + protein serine phosphate; ATP + a protein threonine = ADP + protein threonine phosphate; and ATP + a protein tyrosine = ADP + protein tyrosine phosphate.
Identifier: GO:0004712
Synonyms: dual-specificity kinase activity; dual-specificity protein kinase
Parent terms: is a protein kinase activity
Child terms with annotated genes: MAP kinase kinase activity (7)
